Organism: Homo sapiens
Source: Harmonizome dataset ENCODE Transcription Factor Binding Site Profiles (part 2 of 2)
Set type: transcription factor binding site profile
Association: gene-transcription factor binding site profile associations by binding of transcription factor near transcription start site of gene in cell line
Measurement: transcription factor DNA-binding by ChIP-seq

Genes, continued:
MMD, MMUT, MNMIP1, MNS1, MNT, MNX1, MOB1A, MOCS1, MON1B, MON2, MORC2, MORF4L1, MORF4L2, MORN1, MORN2, MORN4, MOSPD2, MOSPD3, MPC1, MPHOSPH8, MPND, MPP1, MPRIP, MPV17L2, MPZL1,
MR1, MRE11, MROH8, MRPL11, MRPL18, MRPL2, MRPL28, MRPL37, MRPL4, MRPL41, MRPL47, MRPL50, MRPL51, MRPS12, MRPS14, MRPS18A, MRPS27, MRPS30, MRPS9, MRTFA, MSANTD4, MSH2, MSL3, MSMO1, MSRB1,
MSTO1, MSTO2P, MSX1, MTERF2, MTF1, MTFP1, MTFR1, MTFR2, MTHFD1, MTHFD2, MTHFR, MTHFSD, MTMR12, MTMR14, MTMR4, MTO1, MTOR, MTR, MTREX, MTRFR, MTRR, MTURN, MUM1, MUS81, MVB12A,
MVD, MVK, MXD1, MXD3, MXD4, MYBL1, MYBPC2, MYC, MYD88, MYDGF, MYH10, MYH14, MYH9, MYL6, MYLIP, MYO1H, MZT1, N4BP2, NAA11, NAA60, NABP2, NACC1, NADK2, NAGLU, NAIF1,
NANOS1, NAP1L2, NAP1L4, NAPA, NARF, NARS1, NASP, NAT10, NATD1, NAXD, NBR1, NBR2, NCAPD2, NCAPD3, NCAPH, NCBP1, NCBP2, NCDN, NCEH1, NCK1, NCKAP1L, NCOA2, NDUFA11, NDUFA2, NDUFA6,
NDUFAF2, NDUFAF8, NDUFB11, NDUFB3, NDUFB5, NDUFS8, NDUFV3, NEK10, NEK2, NEK7, NEMP1, NENF, NET1, NEU1, NF2, NFATC2IP, NFATC4, NFE2L1, NFIA, NFIL3, NFKB2, NFKBIB, NFYA, NFYB, NFYC,
NGDN, NHERF1, NHLH1, NHP2, NICN1, NIPAL3, NLK, NLRP11, NLRP12, NLRP4, NME7, NMNAT1, NMRAL1, NMT1, NOL6, NONO, NOP9, NOX5, NPAT, NPC2, NPHP4, NQO1, NR1D1, NR2C2, NR3C2,
NR4A2, NRDC, NRN1L, NRXN2, NSD2, NSD3, NSDHL, NSFL1C, NSMCE1, NT5DC2, NUAK2, NUBP2, NUCB1, NUCB2, NUCKS1, NUCLEOLIN, NUDC, NUDCD1, NUDCD2, NUDT13, NUDT16, NUDT16L1, NUDT16L2P, NUDT18, NUDT19,
NUDT2, NUDT21, NUDT22, NUFIP1, NUFIP2, NUMA1, NUMB, NUP153, NUP214, NUP37, NUP42, NUP43, NUP62CL, NUP88, NUP93, NUP98, NUS1, NUSAP1, NXPE3, NXT1, NXT2, OARD1, OAT, OAZ1, ODAD3,
ODF2, ODR4, OGDH, OGFOD1, OGFOD2, OGG1, OIP5, OIP5-AS1, OLMALINC, ONECUT2, OPA3, OR52A1, OR8G2P, ORAI3, ORC2, ORC3, ORC6, ORMDL1, ORMDL2, ORMDL3, OS9, OSBP, OSBPL2, OSBPL3, OSBPL9,
OSGEP, OSR2, OSTC, OTUB2, OTUD5, OTUD6B, OTULINL, OTX1, OXLD1, OXNAD1, OXSR1, P2RX6, P2RX6P, P4HB, PAAF1, PABIR2, PABPN1, PACRGL, PACSIN2, PADI2, PADI3, PAF1, PAGE4, PAIP2B, PAK4,
PALB2, PAN2, PANK1, PANK2, PANK3, PARD6A, PARD6B, PARP3, PARP6, PARPBP, PARS2, PASD1, PASK, PBX1, PBX3, PBX4, PBXIP1, PC, PCBP1, PCBP1-AS1, PCCB, PCDH10, PCDH9, PCF11, PCIF1,
PCK2, PCLAF, PCNA, PCNA-AS1, PCNT, PCNX3, PCSK4, PCSK7, PCYOX1L, PCYT1A, PCYT2, PDCD10, PDCD11, PDCD2, PDCD4, PDCD6, PDCL, PDE6D, PDHA1, PDIA4, PDIA6, PDK2, PDP1, PDP2, PDPK1,
PDXP, PDZD11, PDZD7, PEBP1, PEDS1, PEDS1-UBE2V1, PEF1, PER1, PER2, PER3, PET100, PEX1, PEX16, PEX19, PEX2, PEX3, PEX7, PFKFB2, PFN4, PGAP2, PGBD3, PGBD4, PGD, PGK1, PGK2,
PGP, PGRMC2, PHB1, PHC3, PHETA1, PHF1, PHF14, PHF19, PHF20, PHF20L1, PHF2P1, PHF5A, PHF6, PHF8, PHKG2, PHPT1, PHTF2, PI4K2A, PIAS4, PIBF1, PICK1, PIF1, PIGA, PIGB, PIGF,
PIGM, PIGN, PIGS, PIGT, PIH1D1, PIK3C3, PIK3CA, PIK3IP1, PIK3R3, PILRB, PIM2, PIM3, PIMREG, PIN1, PIN4, PINX1, PIP4P1, PIP5K1A, PIP5KL1, PISD, PITRM1, PIWIL2, PJA2, PKHD1L1, PKM,
PKNOX1, PKP4, PLA2G15, PLA2G3, PLA2G6, PLAG1, PLCG1, PLCL1, PLEKHA8, PLEKHH2, PLEKHH3, PLGRKT, PLIN3, PLIN5, PLK1, PLK4, PLPBP, PM20D1, PMEL, PMF1, PMF1-BGLAP, PMM1, PMS1, PMS2, PMS2P1,
PMS2P4, PNKD, PNKP, PNN, PNP, PNPLA1, PNPLA4, PNPLA7, PNPLA8, PNPO, PNPT1, PNRC1, PNRC2, POC1A, POC5, PODNL1, PODXL2, POGLUT2, POGZ, POLA1, POLD2, POLD4, POLG, POLL, POLM,
POLR1A, POLR1D, POLR1E, POLR1H, POLR2I, POLR2K, POLR3A, POLR3GL, POLR3H, POLR3K, POLRMT, POMT2, POP1, POP5, POU3F1, POU3F2, PPARA, PPCDC, PPFIA1, PPFIA3, PPFIBP1, PPIA, PPIB, PPIL1, PPM1B,
PPM1D, PPM1H, PPM1K, PPME1, PPOX, PPP1R12B, PPP1R14B, PPP1R15B, PPP1R3B, PPP1R3F, PPP1R7, PPP2R1A, PPP2R5A, PPP2R5D, PPP2R5E, PPP3CA, PPP3CA-DT, PPP6R3, PPWD1, PQBP1, PRADC1, PRC1, PRCP, PRDM10, PRDM10-DT,
PRDX5, PRDX6, PRKACA, PRKAR1A, PRKCSH, PRKCZ, PRKD2, PRKDC, PRMT1, PRMT5, PROSER3, PRPF19, PRPF31, PRPF38B, PRPF40A, PRPF40B, PRPF8, PRPSAP2, PRR11, PRR12, PRR13, PRR14, PRRT2, PSAT1, PSENEN,
PSKH1, PSMA3, PSMA3-AS1, PSMA5, PSMB1, PSMB3, PSMB8, PSMC3, PSMC3IP, PSMD10, PSMD3, PSMD4, PSME2, PSME3IP1, PSPH, PSRC1, PTBP1, PTCD2, PTCD3, PTCH2, PTK2B, PTMA, PTMS, PTP4A1, PTP4A2,
PTPDC1, PTPN1, PTPN4, PTPN6, PTRH1, PTTG1, PURG, PWWP2A, PXMP4, PYCR1, PYCR2, PYCR3, QARS, QPCTL, QRICH1, QRSL1, QSER1, QTRT2, R3HDM1, RAB11B, RAB1A, RAB2B, RAB33A, RAB34, RAB39A,
RAB3A, RAB40B, RAB40C, RAB4B, RAB4B-EGLN2, RAB5B, RAB5C, RAB6A, RAB8A, RAB8B, RABGAP1, RABL3, RACGAP1, RAD18, RAD51AP1, RAD51AP2, RAD51B, RAD54B, RAD54L, RAD9A, RAD9B, RAET1G, RALB, RALGAPA2, RALGPS1,
RANBP10, RAP2A, RAP2B, RARS2, RASGEF1C, RASSF7, RBBP4, RBIS, RBL1, RBL2, RBM10, RBM14, RBM14-RBM4, RBM15, RBM23, RBM27, RBM3, RBM39, RBM4, RBM42, RBM48, RBM4B, RBM5, RBM6, RBM8A,
RBMX, RBMXL1, RBP5, RBX1, RC3H2, RCAN1, RCCD1, RCL1, RCN2, RCOR1, RDH11, RDH14, RDM1, REC114, RECQL, RECQL4, RECQL5, REEP6, RELCH, RER1, RERE, RETSAT, RFESD, RFPL3, RFPL4B,
RFWD3, RFX1, RFX2, RFX5, RGS9BP, RHEB, RHEBL1, RHOA, RHOB, RHOQ, RHOT1, RHPN1, RHPN1-AS1, RIDA, RIMOC1, RIOK3, RIPK2, RITA1, RLIM, RLN2, RMI1, RMI2, RND1, RNF121, RNF122,
RNF13, RNF151, RNF157, RNF168, RNF181, RNF20, RNF214, RNF26, RNF31, RNF34, RNF4, RNF40, RNF44, RNF5P1, RNF6, RNF7, RNFT2, RNU4ATAC, RNU6ATAC, ROCK1P1, ROGDI, RP2, RPA1, RPA2, RPAIN,
RPE, RPL13, RPL13A, RPL13AP5, RPL14, RPL18A, RPL23A, RPL27, RPL35A, RPL36AL, RPL9, RPLP0, RPLP1, RPLP2, RPN1, RPN2, RPRD1B, RPRD2, RPS19BP1, RPS2, RPS24, RPS26, RPS5, RPS6KA5, RPS6KL1,
RPS9, RPSA, RPSA2, RPUSD1, RPUSD2, RPUSD3, RRAGC, RRBP1, RRM2, RRN3, RRP9, RSBN1L, RSF1, RSPH1, RSPH4A, RSPRY1, RSRC2, RTBDN, RTN4, RTN4IP1, RTRAF, RTTN, RUMY1, RUMY2, RUMY4,
RUSC1-AS1, RUVBL1, RUVBL2, RWDD1, RWDD4, S100PBP, SACK1D, SACM1L, SAMD4B, SAMD9, SAMM50, SAMTOR, SANBR, SAP130, SAP30BP, SAP30L, SAPCD2, SARAF, SARNP, SARS2, SAT1, SAT2, SAXO6, SBDS, SBDSP1,
SC5D, SCAF8, SCAI, SCAMP2, SCAMP3, SCAND2P, SCARNA13, SCD, SCFD2, SCLT1, SCLY, SCML1, SCUBE1, SCYL2, SCYL3, SDCCAG8, SDF2L1, SDF4, SDHAF1, SDR39U1, SEC11A, SEC23B, SEC23IP, SEC61G, SEL1L,
SELENOF, SELENOI, SELENOK, SELENOO, SEMA4F, SEMA6C, SENP2, SEPHS2, SEPTIN7P2, SEPTIN7P9, SEPTIN9, SERP1, SERPINH1, SERPINI1, SERTAD1, SERTAD3, SESN2, SESN3, SETD1B, SETD3, SETD5, SETDB2, SETX, SEZ6L2, SF1,
SF3B2, SF3B5, SFPQ, SFR1, SFT2D3, SFXN2, SFXN3, SFXN5, SGO1, SGO2, SH3GL1, SH3GL3, SHARPIN, SHB, SHBG, SHC1, SHCBP1, SHKBP1, SHMT1, SHOC2, SHPK, SHROOM2, SIDT2, SIN3A, SIRT2,
SIVA1, SIX5, SKA2, SKP2, SLBP, SLC11A2, SLC13A4, SLC15A4, SLC16A1, SLC19A2, SLC1A4, SLC1A5, SLC20A1, SLC25A17, SLC25A19, SLC25A25, SLC25A27, SLC25A28, SLC25A3, SLC25A33, SLC25A35, SLC25A36, SLC25A37, SLC25A38, SLC25A4,
SLC25A42, SLC25A44, SLC25A5, SLC25A5-AS1, SLC25A6, SLC26A2, SLC26A6, SLC26A8, SLC27A1, SLC2A12, SLC2A6, SLC2A8, SLC30A1, SLC30A6, SLC30A8, SLC30A9, SLC31A1, SLC33A1, SLC35B1, SLC35B4, SLC35D4, SLC35E1, SLC38A10, SLC38A9, SLC39A1,
SLC39A12, SLC39A3, SLC41A1, SLC43A2, SLC46A3, SLC4A8, SLC52A3, SLC68A1, SLC9A5, SLC9C2, SLF2, SLFN5, SLX4IP, SMAD2, SMAD6, SMARCA2, SMDT1, SMG1, SMG7, SMG7-AS1, SMIM11, SMIM12, SMIM29, SMIM7, SMTN,
SMUG1, SMYD4, SNAP23, SNAR-F, SNAR-G1, SNAR-G2, SND1, SNHG10, SNHG29, SNHG9, SNORA26, SNORA50C, SNORA52, SNORA57, SNORA6, SNORA64, SNORA78, SNORA84, SNORD104, SNORD12, SNORD12B, SNORD42B, SNORD49A, SNORD49B, SNORD59A,
SNORD60, SNORD61, SNORD68, SNRNP25, SNRNP40, SNRNP48, SNRPA, SNRPD2, SNRPD3, SNRPF, SNRPG, SNX1, SNX11, SNX13, SNX32, SOCS5, SOD1, SON, SORT1, SOX4, SP1, SP2, SP3, SP4, SP9,
SPAG17, SPAG4, SPAG5, SPAG5-AS1, SPAG7, SPAM1, SPATA24, SPATA2L, SPATC1L, SPC24, SPC25, SPCS2, SPCS3, SPDYC, SPESP1, SPINDOC, SPOUT1, SPRING1, SPRYD3, SPSB3, SPTLC2, SPTY2D1, SQLE, SREBF2, SRF,
SRGAP1, SRM, SRP14, SRP19, SRP9, SRPRA, SRRM1, SRSF3, SRSF6, SRSF8, SS18L2, SSBP3, SSR3, SSR4, SSX1, SSX2IP, SSX3, SSX5, ST3GAL3, ST7, ST8SIA6, STAC3, STAG3, STAG3L4, STAMBP,
STARD3NL, STARD4, STARD5, STARD7, STARD9, STAT1, STAT2, STAT3, STC2, STIL, STIP1, STK10, STK11, STK3, STK40, STMN1, STMN4, STMP1, STOML2, STPG1, STRA13, STRBP, STRIP2, STT3A, STT3B,
STX5, STX6, STX7, STXBP1, STXBP3, STXBP5, SUCLG2, SUCO, SUFU, SUGP1, SUGP2, SUMO2, SUN1, SUN2, SUOX, SUV39H1, SUZ12, SWI5, SWSAP1, SWT1, SYCP2, SYDE2, SYF2, SYNGAP1, SYNGR4,
SYVN1, SZT2, TACC3, TADA2B, TAF1, TAF15, TAF5L, TAF6L, TAF8, TAL1, TANGO2, TAOK3, TARBP2, TARS1, TARS2, TASOR2, TATDN2, TBC1D10B, TBC1D2, TBC1D22B, TBC1D31, TBCB, TBCC, TBCCD1, TBCE,
TBP, TBX18, TCAF1, TCEANC, TCEANC2, TCERG1, TCF15, TCF3, TCP1, TCTA, TCTN2, TCTN3, TDG, TDP1, TDP2, TDRD3, TDRG1, TDRKH, TECPR1, TECR, TEDC1, TEF, TEKT3, TEN1, TEN1-CDK3,
TENT5A, TENT5B, TENT5C, TEPSIN, TERB2, TERF1, TES, TESK1, TESK2, TFB1M, TFB2M, TFCP2, TFDP2, TFPI, TFPT, TGFB1I1, TGFBR1, THADA, THAP1, THAP5, THAP8, THAP9, THG1L, THNSL1, TIAL1,
TICRR, TIGAR, TIGD3, TIMM17A, TIMM17B, TIMM44, TIMM50, TINF2, TIPE1, TK1, TLE3, TLE4, TLE6, TM2D2, TM7SF2, TMA7, TMBIM6, TMCC2, TMED1, TMED10, TMED2, TMED5, TMED7, TMED7-TICAM2, TMED9,
TMEFF2, TMEM108, TMEM120A, TMEM126A, TMEM126B, TMEM129, TMEM143, TMEM14C, TMEM160, TMEM161A, TMEM165, TMEM167A, TMEM170A, TMEM183A, TMEM183BP, TMEM184C, TMEM192, TMEM198B, TMEM205, TMEM217, TMEM231, TMEM232, TMEM245, TMEM256, TMEM256-PLSCR3,
TMEM38A, TMEM45A, TMEM45B, TMEM50B, TMEM53, TMEM59, TMEM60, TMEM67, TMEM86A, TMEM8B, TMEM9, TMEM91, TMEM94, TMEM97, TMPO, TMT1A, TMTC4, TMUB2, TMX2, TMX2-CTNND1, TNFAIP8, TNFRSF10B, TNKS, TNP2, TNPO2,
TNRC18, TNRC6B, TOB1, TOB2, TOM1, TOM1L2, TOMM40, TOMM40L, TOMM70, TOP2A, TOP2B, TOR3A, TOX4, TP53BP1, TP53INP1, TP53TG1, TPCN1, TPD52L2, TPP2, TPR, TPRA1, TPRG1L, TPRKB, TPRN, TPST1,
TPX2, TRADD, TRAF2, TRAF7, TRAFD1, TRAIP, TRAPPC11, TRAPPC2B, TRAPPC6A, TRIB2, TRIM11, TRIM24, TRIM32, TRIM35, TRIM38, TRIM4, TRIM45, TRIM5, TRIM59, TRIM68, TRIQK, TRMT1, TRMT10B, TRMT112, TRMT1L,
TRMT2B, TRMT6, TRNP1, TRNT1, TROAP, TRPT1, TSACC, TSLIG1, TSLIG3C, TSNAXIP1, TSPAN13, TSPAN15, TSPAN3, TSPAN31, TSPAN33, TSPEAR-AS2, TSPOAP1, TSPYL1, TSPYL2, TSTD2, TTBK2, TTC16, TTC19, TTC23, TTC41P,
TTC9C, TTF2, TTI1, TTK, TTLL11, TTLL5, TTYH3, TUBA1C, TUBA3C, TUBB4B, TUBGCP6, TUG1, TULP2, TULP3, TUSC2, TUSC3, TUT1, TXLNA, TXLNG, TXN2, TXNDC12, TXNDC16, TXNIP, TXNL4B, TYK2,
TYW1, TYW1B, U2AF1L4, UACA, UBALD1, UBALD2, UBAP1, UBAP2, UBB, UBE2F, UBE2F-SCLY, UBE2I, UBE2S, UBE2T, UBE2U, UBFD1, UBN1, UBP1, UBR5, UCK2, UCP2, UFD1, UGP2, UHRF1, ULBP2,
ULK4, UNG, UPF2, UPF3B, UPRT, UQCC3, UQCC5, UQCRC2, URB2, USF3, USP1, USP14, USP16, USP2, USP20, USP22, USP32, USP39, USP42, USP5, UTP11, UTP18, UTP23, UVRAG, UVSSA,
UXT, VAMP1, VAPA, VASH2, VBP1, VCL, VCP, VEZT, VIRMA, VKORC1, VMA22, VMAC, VPS11, VPS26B, VPS26C, VPS29, VPS35, VPS37C, VPS4B, VRK1, VRK3, WAPL, WARS1, WASF2, WASF3,
WASHC3, WBP1, WBP11, WBP1L, WBP2, WDCP, WDPCP, WDR19, WDR25, WDR3, WDR36, WDR37, WDR45, WDR53, WDR59, WDR5B, WDR6, WDR62, WDR74, WDR81, WDR89, WDTC1, WEE1, WFS1, WHAMM,
WIPI1, WRAP73, WRN, WRNIP1, WTAP, WWOX, WWP1, XAB2, XBP1, XIST, XKR9, XPO1, XPO4, XRCC1, XRCC3, XRCC4, XRCC6, XRRA1, XXYLT1, YAF2, YARS1, YBX1, YEATS4, YIF1A, YIPF4,
YJU2, YJU2B, YPEL1, YPEL2, YPEL5, YWHAB, YWHAQ, YWHAZ, YY1, ZBED5, ZBTB10, ZBTB11, ZBTB20, ZBTB21, ZBTB26, ZBTB3, ZBTB40, ZBTB48, ZBTB5, ZBTB7A, ZBTB7B, ZBTB8B, ZC2HC1A, ZC3H6, ZC3H7A,
ZCCHC14, ZCCHC17, ZCCHC24, ZCCHC8, ZDHHC12, ZDHHC13, ZDHHC16, ZDHHC24, ZDHHC5, ZDHHC9, ZFAND2A, ZFAND4, ZFP91, ZFP91-CNTF, ZFTRAF1, ZFYVE21, ZFYVE26, ZGRF1, ZHX1-C8orf76, ZKSCAN5, ZMAT2, ZMYM2, ZMYM3, ZMYM5, ZMYND19,
ZMYND8, ZNF100, ZNF101, ZNF107, ZNF133, ZNF136, ZNF138, ZNF143, ZNF165, ZNF17, ZNF174, ZNF189, ZNF195, ZNF20, ZNF200, ZNF211, ZNF213, ZNF215, ZNF253, ZNF254, ZNF257, ZNF263, ZNF267, ZNF273, ZNF277,
ZNF280A, ZNF280B, ZNF302, ZNF304, ZNF322, ZNF324, ZNF324B, ZNF326, ZNF343, ZNF367, ZNF394, ZNF397, ZNF398, ZNF410, ZNF416, ZNF417, ZNF418, ZNF419, ZNF425, ZNF429, ZNF43, ZNF430, ZNF431, ZNF433, ZNF436,
ZNF436-AS1, ZNF44, ZNF440, ZNF441, ZNF442, ZNF443, ZNF444, ZNF446, ZNF449, ZNF460, ZNF473, ZNF486, ZNF490, ZNF491, ZNF493, ZNF500, ZNF513, ZNF519, ZNF526, ZNF543, ZNF547, ZNF548, ZNF551, ZNF552, ZNF555,
ZNF556, ZNF559, ZNF559-ZNF177, ZNF563, ZNF564, ZNF57, ZNF574, ZNF584, ZNF586, ZNF595, ZNF597, ZNF599, ZNF613, ZNF622, ZNF626, ZNF627, ZNF628, ZNF630, ZNF653, ZNF669, ZNF670, ZNF670-ZNF695, ZNF675, ZNF678, ZNF680,
ZNF681, ZNF687, ZNF688, ZNF689, ZNF691, ZNF695, ZNF697, ZNF700, ZNF706, ZNF708, ZNF709, ZNF714, ZNF718, ZNF724, ZNF726, ZNF736, ZNF737, ZNF738, ZNF749, ZNF766, ZNF768, ZNF77, ZNF771, ZNF772, ZNF774,
ZNF775, ZNF776, ZNF785, ZNF788P, ZNF789, ZNF791, ZNF799, ZNF8, ZNF805, ZNF815P, ZNF823, ZNF830, ZNF837, ZNF844, ZNF85, ZNF850, ZNF862, ZNF91, ZNF92, ZNF93, ZNHIT3, ZNRF2, ZRANB3, ZSCAN2, ZSCAN20,
ZSCAN23, ZSCAN31, ZSCAN32, ZSWIM1, ZSWIM3, ZSWIM4, ZSWIM7, ZSWIM8, ZWINT

Gene set: NFYA_K562_hg19_1
